M9NES1 (part 2 of 3)
Drosophila melanogaster, GTRD 18.06

Method: at least one ChIP-seq meta-cluster of the factor in the promoter, -1000 to +100 bp from the transcription start site

Bound genes, continued:
CG6761 CG6765 CG6766 CG6791 CG6800 CG6833 CG6843 CG6847 CG6865 CG6867 CG6878 CG6885 CG6891 CG6923 CG6928 CG6937 CG6951 CG6961 CG6966 CG6983 CG6984 CG7006 CG7011 CG7029 CG7044
CG7058 CG7059 CG7065 CG7071 CG7080 CG7101 CG7102 CG7110 CG7120 CG7130 CG7131 CG7133 CG7137 CG7139 CG7148 CG7149 CG7156 CG7166 CG7168 CG7182 CG7183 CG7215 CG7218 CG7220 CG7222
CG7227 CG7239 CG7248 CG7255 CG7271 CG7272 CG7275 CG7294 CG7296 CG7322 CG7326 CG7332 CG7341 CG7369 CG7379 CG7382 CG7386 CG7387 CG7394 CG7407 CG7420 CG7430 CG7453 CG7457 CG7458
CG7460 CG7483 CG7492 CG7506 CG7509 CG7518 CG7536 CG7544 CG7546 CG7550 CG7556 CG7565 CG7600 CG7601 CG7611 CG7627 CG7632 CG7639 CG7650 CG7655 CG7656 CG7668 CG7691 CG7692 CG7694
CG7702 CG7706 CG7707 CG7724 CG7728 CG7739 CG7741 CG7744 CG7745 CG7766 CG7772 CG7785 CG7791 CG7800 CG7824 CG7841 CG7849 CG7872 CG7879 CG7881 CG7884 CG7900 CG7912 CG7914 CG7945
CG7966 CG7970 CG7974 CG7985 CG7987 CG7988 CG7990 CG7992 CG7997 CG8003 CG8004 CG8010 CG8012 CG8026 CG8031 CG8032 CG8034 CG8036 CG8043 CG8064 CG8066 CG8067 CG8079 CG8089 CG8093
CG8097 CG8119 CG8128 CG8132 CG8135 CG8142 CG8152 CG8155 CG8159 CG8173 CG8176 CG8187 CG8188 CG8195 CG8204 CG8206 CG8230 CG8243 CG8249 CG8272 CG8281 CG8298 CG8300 CG8312 CG8314
CG8321 CG8323 CG8326 CG8349 CG8353 CG8360 CG8366 CG8369 CG8372 CG8379 CG8389 CG8399 CG8405 CG8414 CG8420 CG8441 CG8461 CG8468 CG8483 CG8490 CG8507 CG8516 CG8520 CG8545 CG8562
CG8564 CG8569 CG8611 CG8617 CG8635 CG8642 CG8654 CG8665 CG8668 CG8671 CG8675 CG8677 CG8679 CG8708 CG8726 CG8728 CG8745 CG8765 CG8773 CG8788 CG8814 CG8818 CG8833 CG8837 CG8839
CG8841 CG8860 CG8861 CG8892 CG8907 CG8908 CG8910 CG8915 CG8927 CG8929 CG8939 CG8944 CG8960 CG9003 CG9008 CG9018 CG9030 CG9044 CG9062 CG9067 CG9084 CG9095 CG9107 CG9114 CG9117
CG9135 CG9147 CG9150 CG9154 CG9168 CG9171 CG9175 CG9205 CG9215 CG9222 CG9240 CG9254 CG9257 CG9265 CG9269 CG9281 CG9288 CG9300 CG9302 CG9304 CG9328 CG9331 CG9344 CG9346 CG9356
CG9380 CG9386 CG9393 CG9399 CG9406 CG9410 CG9416 CG9426 CG9436 CG9447 CG9458 CG9483 CG9485 CG9503 CG9514 CG9515 CG9518 CG9536 CG9541 CG9577 CG9586 CG9588 CG9609 CG9616 CG9626
CG9630 CG9641 CG9643 CG9674 CG9706 CG9727 CG9747 CG9752 CG9775 CG9776 CG9784 CG9795 CG9799 CG9801 CG9825 CG9839 CG9849 CG9853 CG9855 CG9863 CG9875 CG9886 CG9896 CG9899 CG9902
CG9915 CG9917 CG9919 CG9921 CG9926 CG9932 CG9933 CG9945 CG9948 CG9953 CG9988 CG9992 chas chb Chc Chchd2 Chchd3 Chd1 Chd3 CheA56a CheA84a CheB38c CheB42a CheB42c CheB93a
CheB93b cher CHES-1-like chic chico chif chk ChLD3 chm Chmp1 chn Chpf Chrac-14 Chrac-16 chrb Chro Chsy Cht11 ci Ciao1 CIAPIN1 cib Cib2 cic cid
cindr Cip4 Cirl Cisd2 Ciz1 ck Cka CkIalpha CkIIalpha CkIIalpha-i1 CkIIalpha-i3 CkIIbeta CkIIbeta2 ckn Cks30A Cks85A cl Clamp Claspin Clbn Clc ClC-b ClC-c Clic CLIP-190
Clk Cln3 Cln7 Clp ClpP ClpX CLS clu Cluap1 cmb cmet Cmpk Cmtr1 cN-IIIB Cnb CNBP cnc CngA cni cnn cno Cnot4 CNPYb Cnx14D Cnx99A
Coa7 Cog3 Cog4 Col4a1 cold colt comm comm2 Con Cont conv Coop Coprox Coq2 Coq3 Coq4 Coq8 Coq9 cora Corin coro Corp cort Cortactin corto
cos Cox11 COX4 COX4L COX5A COX5B COX6B COX7A COX7AL2 COX7C COX8 Cp110 Cp190 cpa Cpes Cph cpo Cpr Cpr47Ed Cpr47Ef Cpr49Ac Cpr60D Cpsf100 Cpsf160 Cpsf6
Cpsf73 CPT2 CR11023 CR12798 CR14798 CR15345 CR33221 CR33222 CR33318 CR33319 CR41423 CR43142 CR43158 CR43211 CR43217 CR43240 CR43309 CR43671 CR44383 CR44394 CR44839 CR45716 Crag crb crc
CrebA CrebB CREG Creld CRIF crim Crk crm CRMP croc crok crol CROT crp crq Crtc Cse1 Csgalnact Csk Csl4 CSN1a CSN3 CSN4 CSN5 CSN6
CSN7 Csp CstF50 CstF64 csul csw ct CtBP CTCF Ctf4 Cth CtIP Ctl1 Ctl2 ctp Ctr9 ctrip CtsB CtsF CtsK1 CtsL1 CtsL4 Ctu2 Cubn2 cue
cuff Cul3 Cul4 Cul5 Culd cup cv cv-2 cv-c cyc CycA CycB CycB3 CycC CycD CycE CycG CycH CycJ CycT CycY Cyfip CYLD Cyp1 Cyp12c1
Cyp18a1 Cyp312a1 Cyp313a3 Cyp313b1 Cyp316a1 Cyp317a1 cyp33 Cyp40 Cyp4g1 Cyp4p3 Cyp6a19 Cyp6a2 Cyp6a22 Cyp6d5 Cyp6g1 Cyp6v1 Cyp9f2 cype Cypl cyr Cys CysRS CysRS-m cyst Cyt-b5
Cyt-c-p D D1 D12 D19A D19B D2hgdh da DAAM Daao1 Dab dac dachs Dad Dad1 daed dah dally dan danr dany dao dap Dap160 dar1
Dark dati daw Daxx Dbct dbe dbo Dbp45A Dbp73D Dbp80 dbr Dbx dco Dcp-1 DCP1 DCP2 Dcps Dcr-2 DCTN2-p50 DCTN3-p24 DCTN4-p62 DCTN5-p25 Dd Ddrgk1 Ddx1
Ddx56 Deaf1 Def DEF8 Dek del Delta deltaCOP Den1 Der-1 Dera Desat1 Det Df31 Dfd Dg Dgkepsilon dgo Dgp-1 dgrn dgt1 dgt3 dgt5 Dh44 Dhc36C
Dhc62B Dhc64C Dhc93AB Dhc98D Dhdds Dhpr Dhps Dhx15 dia Diap1 Diap2 dib Dic1 Dic61B didum Diedel dikar dila dimm DIP-alpha DIP-beta Dip-C DIP-epsilon DIP-theta DIP1
DIP2 Dis3 disco disco-r disp dj-1beta Dlc90F dlg1 Dlg5 Dlic Dlip3 Dlish Dll dlp dmpd dmrt93B dmrt99B dmt Dmtn DnaJ-1 DnaJ-60 DnaJ-H DNAlig1 DNaseII dnc
dnk dnr1 dnt Doa dob Doc1 Doc2 Doc3 dock dod Dok Dolk dom dome dop Dop1R2 dor Dora dos Dp Dp1 dpa Dpck DPCoAC Dph1
Dph2 Dph4 Dph5 Dpit47 Dpm1 Dpm2 Dpm3 dpn dpp DppIII dpr1 dpr16 dpr17 dpr18 dpr2 dpr20 dpr4 dpr8 DptA dpy Dr Drak Drat drd dre4
Dredd Drep2 Drep3 Drgx Drice drk drl drm drn Droj2 Dronc drosha Drp1 drpr Drsl6 ds dsb Dscam1 Dscam2 dsd dsf dsh Dsp1 dsx Dtg
dtn dtr Dtwd2 DUBAI dunk dup Dus1 Dus3 Dus4 dUTPase dve dx Dyb dyl Dyrk2 Dyrk3 Dyro Dys Dysb dysf DZIP1 E(bx) E(Pc) e(r) E(spl)m2-BFM
E(spl)m4-BFM E(spl)m5-HLH E(spl)m6-BFM E(spl)m7-HLH E(spl)m8-HLH E(spl)malpha-BFM E(spl)mbeta-HLH E(spl)mdelta-HLH E(spl)mgamma-HLH E(var)3-9 e(y)3 E2f1 E2f2 E5 Eaat2 Eaf Eaf6 eag ear eas east Eb1 ebd1 ebd2 ebo
EbpIII ec ecd Echs1 eco EcR Ect3 ed Edem2 Edg78E Edg84A edl EDTP eEF1alpha1 eEF1alpha2 eEF1beta eEF1delta eEF1gamma eEF2 eEF5 eff eg Egfr Egfrap egg
egh egl Eglp1 Eglp4 Egm egr Eh Ehbp1 eIF1 eIF2A eIF2alpha eIF2Bbeta eIF2Bdelta eIF2Bepsilon eIF2beta eIF2Bgamma eIF2D eIF3a eIF3b eIF3d1 eIF3f1 eIF3f2 eIF3g1 eIF3h eIF3j
eIF3k eIF3l eIF3m eIF4A eIF4B eIF4E1 eIF4E6 eIF4EHP eIF4G2 eIF4H1 eIF5 eIF5B eIF6 Eip63E Eip63F-1 Eip75B Eip93F Ekar elav elB Elba1 Elba2 Elba3 elg1 elm
EloB EloC eloF Elovl7 Elp1 Elp2 Elp3 Elp4 Elp6 Elys ema emb emc EMC10 EMC2A EMC2B EMC3 EMC4 EMC5 EMC6 EMC7 EMC8-9 emp EMRE ems
en ena enc EndoA EndoB EndoGI endos ENGase Eno enok Enoph ens Ent2 Eo Epac Eph Epp Eps-15 Erasp Ercc1 eRF1 eRF3 ergic53 erm Ero1L
ERp44 ERR Es2 esc esn Esp Ets96B Ets97D eve Evi5 ewg ex exd exex Exo70 Exo84 exp exu ey eya eyg f f-cup fab1 Fadd
faf fal FAM21 Fam92 Fancd2 Fancm fand Fas1 Fas2 Fas3 FASN1 Fatp1 Fatp3 fax FBgn0001974 FBgn0001981 FBgn0003328 FBgn0003888 FBgn0004364 FBgn0010812 FBgn0014002 FBgn0015393 FBgn0021818 FBgn0022772 FBgn0026370
FBgn0027341 FBgn0027885 FBgn0028519 FBgn0028974 FBgn0028993 FBgn0029082 FBgn0029899 FBgn0030170 FBgn0030294 FBgn0030737 FBgn0032906 FBgn0033075 FBgn0033356 FBgn0033359 FBgn0033465 FBgn0035416 FBgn0035707 FBgn0035987 FBgn0036998 FBgn0036999 FBgn0037636 FBgn0037645 FBgn0038035 FBgn0038341 FBgn0038421
FBgn0038639 FBgn0039177 FBgn0039450 FBgn0039959 FBgn0040813 FBgn0044510 FBgn0050497 FBgn0051713 FBgn0052226 FBgn0053199 FBgn0058178 FBgn0082953 FBgn0086031 FBgn0086036 FBgn0086047 FBgn0086081 FBgn0086082 FBgn0259195 FBgn0259700 FBgn0259704 FBgn0259705 FBgn0259822 FBgn0259979 FBgn0260441 FBgn0261014
FBgn0261353 FBgn0261381 FBgn0262511 FBgn0263039 FBgn0263740 FBgn0263755 FBgn0264751 FBgn0264816 FBgn0265182 FBgn0265189 FBgn0265190 FBgn0265434 FBgn0265988 FBgn0266452 FBgn0266526 FBgn0267912 FBgn0284250 FBgn0285962 Fbl6 Fbw5 Fbxl7 FBXO11 Fbxo42 fd102C fd19B
fd59A fd96Cb fdl Fdx2 FeCH Fem-1 fend feo FER Fer1 Fer1HCH Fer2LCH Fer3 Fgop2 Fhos Fib Fibp Fic fidipidine Fife Fign Fili Fim fipi Fit1
Fit2 Fitm fiz fj Fkbp12 Fkbp39 Fkbp59 fkh fl(2)d Flad1 flap FLASH flfl fliI fln flw Fmr1 fne Fnta fog foi fok for FoxK foxo
Fpgs1 Fpgs2 Fpps fray frc FRG1 frj Frl frma frtz fru fry Fs fs(1)h fs(1)K10 fs(1)M3 fs(1)N fs(1)Yb Fs(2)Ket fs(2)ltoPP43 fsd Fsn ft ftz ftz-f1
fu Fuca FucT6 FucTA FucTB Fur1 fus fuss fw fwd fwe fy fz fz2 fz3 fz4 fzr fzy g G9a GABA-B-R2 Gabat GABPI Gale Galk
galla-1 galla-2 Galphai Galphao Galphaq Galphas Galt gammaSnap1 gammaTub37C GAPcenA GAPsec Gapvd1 Gar1 Gart garz Gasp GATAd GATAe Gba1b gbb Gbeta13F Gbeta76C Gbs-70E Gbs-76A GC
GCC185 gcl Gclc Gclm gcm gcm2 Gcn2 Gcna GCS2alpha Gdap2 Gdi gdl gdl-ORF39 Ge-1 GEFmeso gek geko Gel gem Gem2 Gem3 Gem4b geminin Gen Gfat2
Gfrl gfzf Gga Ggamma1 Ggt-1 gig Gint3 Girdin gish Git Gk1 Gk2 gkt GLaz GlcAT-I GlcAT-P GlcAT-S GlcT Gld Gld2 Gle1 glec Glg1 Gli GlnRS
glo Glo1 Glos glu GluClalpha GluProRS GluRIB Glut1 Glut4EF Glyat Glyp GlyRS Glys GM130 Gmap Gmd Gmer GMF Gmppb GNBP3 Gnf1 Gnpat Gnpnat Gnptab gnu
gny goe gogo gol Golgin104 Golgin245 Golgin97 Gos28 Got1 Gp150 Gp93 Gpat4 Gpdh1 GPHR Gpo1 gpp Gprk1 Gprk2 gprs Gr28b Gr57a Gr59a Gr59e Gr5a Gr63a
Gr64f Gr66a Gr97a Graf GramD1B Grasp65 grau grh Grip Grip163 Grip75 Grip84 Grip91 grn grnd gro grp Grp170 grsm Grx3 Gs1 gsb Gsc GstD11 GstD4
GstD8 GstD9 GstE10 GstE11 GstE13 GstE14 GstE2 GstE3 GstO1 GstO2 GstS1 GstT4 GstZ2 gt Gtpx gudu Gug gukh GV1 gw gwl GXIVsPLA2 Gyc32E Gyc76C Gycbeta100B
Gyf gzl H H15 H2.0 Hacd1 Hacd2 Hacl Hakai halo ham Hand hang Hap40 Haspin Hat1 hay hb hbn HBS1 Hcf Hcs hd HDAC1 HDAC3
HDAC4 HDAC6 Hdc hdm HEATR2 hebe heca Hecw heix Hem HemK1 Hen1 hep heph her HERC2 Herc4 Herp Hers Hey Hgsnat HGTX hh HHEX hid
hig HINT1 HIP HIP-R Hip1 Hip14 HipHop Hipk HIPP1 Hira His-Psi:CR33805 His1:CG33804 His2A:CG33865 His2Av His3.3A His3.3B His3:CG31613 His4:CG31611 His4r HisCl1 HisRS HisT hiw Hk hkb
HLH3B HLH54F Hmbs Hmgcl Hmgcr HmgD Hmgs HmgZ Hml Hmt-1 Hmt4-20 Hmu Hmx Hnf4 hng1 hng2 hng3 HnRNP-K Ho hog hoka homer hook hop how
HP1c HP1D3csd HP1e HP5 Hpd Hph hpo hppy hpRNA:CR18854 HPS1 HPS4 Hr3 Hr38 Hr39 Hr4 Hr51 Hr78 Hr96 Hrb27C Hrb87F Hrb98DE Hrd3 hrg hrm Hrs
hry Hs2st Hs3st-A Hs6st Hsc70-1 Hsc70-2 Hsc70-3 Hsc70-4 Hsf Hsl Hsp110 Hsp22 Hsp23 Hsp60A Hsp67Ba Hsp68 Hsp70Ba Hsp83 HSPC300 hth htk htl HtrA2 hts htt
Hus1-like HUWE1 hwt Hyccin hyd Hydr1 Hydr2 hydra Hyls1 hyx hzg I-2 IA-2 Ibf1 Ibf2 ICA69 ics idc Ide Idh Idh3a Idh3b Idi if ifc
Ifrd1 IFT20 IFT43 IFT46 IFT52 igl Ih ihog IleRS Ilk Ilp3 Ilp4 Ilp6 IM18 imd Imp Impbeta11 ImpE3 ImpL2 in inaC inaE inaF-C inc Incenp
ind indra Indy Ing3 Ino80 Inos INPP5E InR insb insc insv IntS1 IntS10 IntS12 IntS14 IntS2 IntS4 IntS6 IntS8 inv Invadolysin Inx2 Inx3 Inx5 Ip259
IP3K1 Ip6k IPIP Ipk1 Ipk2 iPLA2-VIA Ipp Ir48c Ir51b Ir52b Ir60b Ir60f Ir62a Ir68a Ir7f Ir7g Irc Ire1 Irk1 Irk3 Irp-1A Irp-1B IRSp53 IscU Iswi
ItgaPS5 Itgbn ITP Itpr ix jagn janA janB jar Jarid2 Jasper jb jbug jeb jet Jhbp1 Jhbp2 Jhbp3 Jheh3 JhI-21 jigr1 jim jing JMJD4 JMJD6
JMJD7 Jon25Bi Jon65Ai Jon65Aiii Jon99Cii jp Jra JTBR jub jumu Jupiter jvl Kah kairos Kank Kap-alpha1 Kap3 kappaB-Ras kappaTry Karybeta3 kat-60L1 Kat60 kat80 kay Kaz
kcc Kcmf1 Kdm2 Kdm3 Kdm4B Kdm5 kdn Kdsr Keap1 Kebab kek1 kek2 kek3 kek4 kek5 kek6 kel ken kermit Khc Khc-73 kibra kin17 kipf kirre
kis klar Klc Klf15 klg KLHL18 Klp10A Klp31E Klp59C Klp64D Klp68D Klp98A klu Kmn1 kmr kn kni knon knrl ko koi Kots KP78a KP78b Kpc1
Kpc2 Kr Kr-h1 Kr-h2 kra kri KrT95D krz ksh ksr kst ktub Kua kud kug kuk Kul kune kuz Kyat kz l(1)10Bb l(1)G0004 l(1)G0320 l(1)G0469
l(1)sc l(2)05287 l(2)05714 l(2)34Fd l(2)37Bb l(2)37Cb l(2)37Cd l(2)dtl l(2)efl l(2)gd1 l(2)gl l(2)k01209 l(2)k05819 l(2)k09022 l(2)k09848 l(2)k09913 l(2)k10201 l(2)k14505 l(2)SH0834 l(3)04053 l(3)07882 l(3)72Dn l(3)73Ah l(3)76BDm l(3)L1231
l(3)mbn l(3)neo38 l(3)psg2 L2HGDH La lab lace lama Lamp1 Lamtor2 Lamtor4 Lamtor5 LanA LanB2 lap Lapsyn Lar lark larp Larp4B Lasp lawc laza lbe lbk
lbl LBR Lcp1Psi Lcp9 ldbr ldd Ldh lds Leash lectin-21Cb lectin-22C lectin-24Db lectin-28C Lerp Letm1 LeuRS LeuRS-m levy lft Lgr1 lgs lic lig lili lilli
Lim1 Lim3 Lime lin lin-28 lin-52 link Lint-1 Liprin-alpha Liprin-beta Lipt1 Lipt2 Lk6 Lkb1 LManI LManII LManIV lmd lmgA lmgB Lmpt Lmx1a lncRNA:bxd lncRNA:cherub lncRNA:CR13130
lncRNA:CR30055 lncRNA:CR31840 lncRNA:CR32027 lncRNA:CR32111 lncRNA:CR32218 lncRNA:CR32385 lncRNA:CR32582 lncRNA:CR32730 lncRNA:CR32773 lncRNA:CR33963 lncRNA:CR33987 lncRNA:CR34006 lncRNA:CR34024 lncRNA:CR34044 lncRNA:CR40053 lncRNA:CR40341 lncRNA:CR42549 lncRNA:CR42646 lncRNA:CR42651 lncRNA:CR42657 lncRNA:CR42719 lncRNA:CR42746 lncRNA:CR42755 lncRNA:CR42767 lncRNA:CR42794
lncRNA:CR42850 lncRNA:CR42861 lncRNA:CR42862 lncRNA:CR43126 lncRNA:CR43130 lncRNA:CR43144 lncRNA:CR43253 lncRNA:CR43258 lncRNA:CR43260 lncRNA:CR43270 lncRNA:CR43274 lncRNA:CR43280 lncRNA:CR43285 lncRNA:CR43289 lncRNA:CR43302 lncRNA:CR43314 lncRNA:CR43356 lncRNA:CR43399 lncRNA:CR43410 lncRNA:CR43421 lncRNA:CR43423 lncRNA:CR43424 lncRNA:CR43431 lncRNA:CR43434 lncRNA:CR43492
lncRNA:CR43496 lncRNA:CR43498 lncRNA:CR43604 lncRNA:CR43607 lncRNA:CR43617 lncRNA:CR43626 lncRNA:CR43650 lncRNA:CR43651 lncRNA:CR43654 lncRNA:CR43686 lncRNA:CR43704 lncRNA:CR43705 lncRNA:CR43706 lncRNA:CR43717 lncRNA:CR43724 lncRNA:CR43751 lncRNA:CR43752 lncRNA:CR43765 lncRNA:CR43785 lncRNA:CR43802 lncRNA:CR43808 lncRNA:CR43830 lncRNA:CR43832 lncRNA:CR43837 lncRNA:CR43839
lncRNA:CR43849 lncRNA:CR43856 lncRNA:CR43859 lncRNA:CR43870 lncRNA:CR43878 lncRNA:CR43881 lncRNA:CR43887 lncRNA:CR43899 lncRNA:CR43900 lncRNA:CR43907 lncRNA:CR43911 lncRNA:CR43914 lncRNA:CR43918 lncRNA:CR43927 lncRNA:CR43928 lncRNA:CR43929 lncRNA:CR43940 lncRNA:CR43943 lncRNA:CR43950 lncRNA:CR43951 lncRNA:CR43958 lncRNA:CR43962 lncRNA:CR43967 lncRNA:CR43973 lncRNA:CR43974
lncRNA:CR43977 lncRNA:CR43985 lncRNA:CR43989 lncRNA:CR43990 lncRNA:CR43995 lncRNA:CR44016 lncRNA:CR44022 lncRNA:CR44023 lncRNA:CR44032 lncRNA:CR44034 lncRNA:CR44036 lncRNA:CR44041 lncRNA:CR44048 lncRNA:CR44056 lncRNA:CR44057 lncRNA:CR44060 lncRNA:CR44068 lncRNA:CR44070 lncRNA:CR44073 lncRNA:CR44074 lncRNA:CR44076 lncRNA:CR44078 lncRNA:CR44082 lncRNA:CR44084 lncRNA:CR44092
lncRNA:CR44103 lncRNA:CR44126 lncRNA:CR44127 lncRNA:CR44129 lncRNA:CR44146 lncRNA:CR44149 lncRNA:CR44161 lncRNA:CR44178 lncRNA:CR44189 lncRNA:CR44206 lncRNA:CR44209 lncRNA:CR44218 lncRNA:CR44222 lncRNA:CR44230 lncRNA:CR44233 lncRNA:CR44263 lncRNA:CR44265 lncRNA:CR44272 lncRNA:CR44274 lncRNA:CR44276 lncRNA:CR44283 lncRNA:CR44294 lncRNA:CR44299 lncRNA:CR44302 lncRNA:CR44310
lncRNA:CR44316 lncRNA:CR44317 lncRNA:CR44318 lncRNA:CR44330 lncRNA:CR44331 lncRNA:CR44338 lncRNA:CR44339 lncRNA:CR44371 lncRNA:CR44392 lncRNA:CR44415 lncRNA:CR44420 lncRNA:CR44440 lncRNA:CR44441 lncRNA:CR44450 lncRNA:CR44451 lncRNA:CR44458 lncRNA:CR44461 lncRNA:CR44463 lncRNA:CR44464 lncRNA:CR44470 lncRNA:CR44486 lncRNA:CR44489 lncRNA:CR44495 lncRNA:CR44498 lncRNA:CR44499
lncRNA:CR44503 lncRNA:CR44504 lncRNA:CR44505 lncRNA:CR44506 lncRNA:CR44517 lncRNA:CR44518 lncRNA:CR44519 lncRNA:CR44529 lncRNA:CR44531 lncRNA:CR44536 lncRNA:CR44539 lncRNA:CR44542 lncRNA:CR44554 lncRNA:CR44556 lncRNA:CR44562 lncRNA:CR44564 lncRNA:CR44568 lncRNA:CR44573 lncRNA:CR44583 lncRNA:CR44590 lncRNA:CR44593 lncRNA:CR44594 lncRNA:CR44608 lncRNA:CR44612 lncRNA:CR44613
lncRNA:CR44618 lncRNA:CR44619 lncRNA:CR44621 lncRNA:CR44633 lncRNA:CR44645 lncRNA:CR44652 lncRNA:CR44654 lncRNA:CR44655 lncRNA:CR44662 lncRNA:CR44665 lncRNA:CR44667 lncRNA:CR44676 lncRNA:CR44677 lncRNA:CR44679 lncRNA:CR44687 lncRNA:CR44689 lncRNA:CR44697 lncRNA:CR44712 lncRNA:CR44713 lncRNA:CR44715 lncRNA:CR44716 lncRNA:CR44718 lncRNA:CR44719 lncRNA:CR44721 lncRNA:CR44723
lncRNA:CR44725 lncRNA:CR44726 lncRNA:CR44727 lncRNA:CR44728 lncRNA:CR44730 lncRNA:CR44731 lncRNA:CR44732 lncRNA:CR44733 lncRNA:CR44736 lncRNA:CR44740 lncRNA:CR44743 lncRNA:CR44749 lncRNA:CR44753 lncRNA:CR44759 lncRNA:CR44760 lncRNA:CR44762 lncRNA:CR44763 lncRNA:CR44764 lncRNA:CR44766 lncRNA:CR44769 lncRNA:CR44770 lncRNA:CR44773 lncRNA:CR44775 lncRNA:CR44782 lncRNA:CR44784
lncRNA:CR44790 lncRNA:CR44799 lncRNA:CR44803 lncRNA:CR44809 lncRNA:CR44813 lncRNA:CR44814 lncRNA:CR44831 lncRNA:CR44833 lncRNA:CR44842 lncRNA:CR44845 lncRNA:CR44853 lncRNA:CR44862 lncRNA:CR44863 lncRNA:CR44868 lncRNA:CR44885 lncRNA:CR44886 lncRNA:CR44889 lncRNA:CR44895 lncRNA:CR44900 lncRNA:CR44904 lncRNA:CR44908 lncRNA:CR44917 lncRNA:CR44918 lncRNA:CR44919 lncRNA:CR44931
lncRNA:CR44933 lncRNA:CR44937 lncRNA:CR44966 lncRNA:CR44970 lncRNA:CR44971 lncRNA:CR44974 lncRNA:CR44978 lncRNA:CR44985 lncRNA:CR44991 lncRNA:CR44993 lncRNA:CR44994 lncRNA:CR44997 lncRNA:CR44999 lncRNA:CR45003 lncRNA:CR45010 lncRNA:CR45029 lncRNA:CR45039 lncRNA:CR45040 lncRNA:CR45054 lncRNA:CR45097 lncRNA:CR45103 lncRNA:CR45123 lncRNA:CR45138 lncRNA:CR45147 lncRNA:CR45153
lncRNA:CR45157 lncRNA:CR45166 lncRNA:CR45169 lncRNA:CR45172 lncRNA:CR45180 lncRNA:CR45183 lncRNA:CR45187 lncRNA:CR45197 lncRNA:CR45201 lncRNA:CR45204 lncRNA:CR45215 lncRNA:CR45216 lncRNA:CR45217 lncRNA:CR45220 lncRNA:CR45221 lncRNA:CR45223 lncRNA:CR45242 lncRNA:CR45248 lncRNA:CR45253 lncRNA:CR45258 lncRNA:CR45265 lncRNA:CR45266 lncRNA:CR45267 lncRNA:CR45274 lncRNA:CR45276
lncRNA:CR45277 lncRNA:CR45293 lncRNA:CR45297 lncRNA:CR45298 lncRNA:CR45303 lncRNA:CR45308 lncRNA:CR45311 lncRNA:CR45312 lncRNA:CR45320 lncRNA:CR45345 lncRNA:CR45347 lncRNA:CR45358 lncRNA:CR45359 lncRNA:CR45361 lncRNA:CR45363 lncRNA:CR45389 lncRNA:CR45400 lncRNA:CR45425 lncRNA:CR45432 lncRNA:CR45433 lncRNA:CR45438 lncRNA:CR45439 lncRNA:CR45440 lncRNA:CR45444 lncRNA:CR45463
lncRNA:CR45464 lncRNA:CR45472 lncRNA:CR45474 lncRNA:CR45478 lncRNA:CR45480 lncRNA:CR45502 lncRNA:CR45509 lncRNA:CR45526 lncRNA:CR45529 lncRNA:CR45530 lncRNA:CR45554 lncRNA:CR45556 lncRNA:CR45559 lncRNA:CR45561 lncRNA:CR45563 lncRNA:CR45565 lncRNA:CR45586 lncRNA:CR45587 lncRNA:CR45588 lncRNA:CR45593 lncRNA:CR45595 lncRNA:CR45598 lncRNA:CR45602 lncRNA:CR45608 lncRNA:CR45609
lncRNA:CR45610 lncRNA:CR45624 lncRNA:CR45632 lncRNA:CR45637 lncRNA:CR45639 lncRNA:CR45649 lncRNA:CR45658 lncRNA:CR45667 lncRNA:CR45668 lncRNA:CR45670 lncRNA:CR45673 lncRNA:CR45685 lncRNA:CR45693 lncRNA:CR45700 lncRNA:CR45702 lncRNA:CR45710 lncRNA:CR45717 lncRNA:CR45721 lncRNA:CR45724 lncRNA:CR45725 lncRNA:CR45793 lncRNA:CR45805 lncRNA:CR45825 lncRNA:CR45880 lncRNA:CR45887
lncRNA:CR45900 lncRNA:CR45906 lncRNA:CR45910 lncRNA:CR45911 lncRNA:CR45914 lncRNA:CR45915 lncRNA:CR45916 lncRNA:CR45918 lncRNA:CR45919 lncRNA:CR45920 lncRNA:CR45936 lncRNA:CR45937 lncRNA:CR45939 lncRNA:CR45950 lncRNA:CR45956 lncRNA:CR45958 lncRNA:CR45959 lncRNA:CR45962 lncRNA:CR45963 lncRNA:CR45973 lncRNA:CR45993 lncRNA:CR45998 lncRNA:CR46003 lncRNA:CR46006 lncRNA:CR46008
lncRNA:CR46009 lncRNA:CR46014 lncRNA:CR46030 lncRNA:CR46056 lncRNA:CR46057 lncRNA:CR46075 lncRNA:CR46077 lncRNA:CR46084 lncRNA:CR46085 lncRNA:CR46095 lncRNA:CR46098 lncRNA:CR46113 lncRNA:CR46127 lncRNA:CR46130 lncRNA:CR46148 lncRNA:CR46200 lncRNA:CR46206 lncRNA:CR46209 lncRNA:CR46215 lncRNA:CR46220 lncRNA:CR46229 lncRNA:CR46234 lncRNA:CR46238 lncRNA:CR46240 lncRNA:CR46250
lncRNA:CR46252 lncRNA:CR46257 lncRNA:CR46258 lncRNA:CR46267 lncRNA:CR46336 lncRNA:CR46337 lncRNA:CR46499 lncRNA:Hsromega lncRNA:iab4 lncRNA:iab8 lncRNA:marge lncRNA:mimi lncRNA:noe lncRNA:roX1 lncRNA:roX2 lncRNA:sphinx lncRNA:TS2 lncRNA:yar Lnk Lnpk lobo loco lok lola lolal
loqs lost lov Loxl1 Loxl2 LPCAT Lpin LpR1 LpR2 Lpt lqf lqfR Lrch Lrp4 LRR Lrr47 Lrt Lsd-1 Lsd-2 LSm1 Lsm10 Lsm12a LSm7 Lsp1gamma ltl
Ltn1 LTV1 luna lush lute lva lwr LysB LysRS lz Lztr1 m-cup M6 M7BP mab-21 Mabi mAChR-A Mad Madm maf-S Maf1 MAGE Magi mago MagR
magu mahj Mal-A1 Mal-A6 mam mamo Manf Map205 Map60 MAPk-Ak2 Mapmodulin Marf mars mas Mat1 Mat89Ba mats Mau2 mav Max MBD-like MBD-R2 mbl mbm mbo
